# GOLIM4

Organism: Homo sapiens
Source: miEAA, NPInter mature

microRNAs (28):
- hsa-miR-28-3p
- hsa-miR-191-3p
- hsa-miR-141-3p
- hsa-miR-5590-3p
- hsa-miR-196a-3p
- hsa-miR-1292-5p
- hsa-miR-486-3p
- hsa-miR-6835-3p
- hsa-miR-302a-3p
- hsa-miR-223-3p
- hsa-miR-3133
- hsa-miR-500a-3p
- hsa-miR-200a-5p
- hsa-miR-378a-3p
- hsa-miR-378c
- hsa-miR-548m
- hsa-miR-202-3p
- hsa-miR-149-3p
- hsa-miR-323a-3p
- hsa-miR-2116-3p
- hsa-miR-671-3p
- hsa-miR-142-3p
- hsa-miR-101-3p
- hsa-miR-374a-3p
- hsa-miR-26b-3p
- hsa-miR-520d-3p
- hsa-miR-770-5p
- hsa-miR-524-3p
